Organism: Homo sapiens
Source: miEAA, miRWalk GO mature

microRNAs (77):
- hsa-miR-1-3p
- hsa-miR-21-5p
- hsa-miR-373-3p
- hsa-miR-101-3p
- hsa-miR-205-5p
- hsa-miR-133a-3p
- hsa-miR-361-5p
- hsa-let-7b-5p
- hsa-miR-223-3p
- hsa-miR-195-5p
- hsa-miR-15a-5p
- hsa-miR-186-5p
- hsa-miR-342-3p
- hsa-miR-145-5p
- hsa-miR-1260b
- hsa-miR-9-5p
- hsa-miR-130a-3p
- hsa-miR-29c-3p
- hsa-miR-520g-3p
- hsa-miR-20b-5p
- hsa-miR-215-5p
- hsa-miR-126-3p
- hsa-miR-378a-3p
- hsa-miR-106a-5p
- hsa-miR-138-5p
- hsa-miR-383-5p
- hsa-miR-93-5p
- hsa-miR-503-5p
- hsa-miR-192-5p
- hsa-miR-504-5p
- hsa-miR-330-3p
- hsa-miR-30a-5p
- hsa-miR-520h
- hsa-let-7c-5p
- hsa-miR-125b-5p
- hsa-miR-16-5p
- hsa-let-7f-5p
- hsa-miR-877-3p
- hsa-miR-92a-3p
- hsa-miR-34b-5p
- hsa-miR-27b-3p
- hsa-miR-484
- hsa-miR-200b-3p
- hsa-miR-147a
- hsa-miR-34b-3p
- hsa-miR-149-5p
- hsa-miR-30c-5p
- hsa-miR-26b-5p
- hsa-miR-96-5p
- hsa-miR-125a-5p
- hsa-miR-20a-5p
- hsa-miR-34a-5p
- hsa-miR-124-3p
- hsa-miR-130b-3p
- hsa-miR-331-3p
- hsa-miR-424-5p
- hsa-miR-27a-3p
- hsa-miR-107
- hsa-miR-106b-5p
- hsa-miR-98-5p
- hsa-miR-29b-3p
- hsa-miR-193b-3p
- hsa-miR-615-3p
- hsa-miR-150-5p
- hsa-miR-372-3p
- hsa-miR-324-3p
- hsa-miR-155-5p
- hsa-miR-15b-5p
- hsa-miR-134-5p
- hsa-miR-140-5p
- hsa-miR-10a-5p
- hsa-miR-30a-3p
- hsa-miR-302d-3p
- hsa-miR-17-5p
- hsa-miR-335-5p
- hsa-miR-200c-3p
- hsa-miR-1296-5p

microRNA set: GO0030224 monocyte differentiation
